# MP_INCREASED_SYSTEMIC_ARTERIAL_BLOOD_PRESSURE

Organism: Mus musculus
Source: MSigDB 2026.2.Mm, Mammalian Phenotype Ontology

increased tension of the blood within the systemic arteries

Members (158):
5430431A17Rik, Abcb10, Abcc9, Ace, Ace2, Acvrl1, Add2, Adipoq, Adm, Adora2a, Adora2b, Adrb2, Agt, Agtr1a, Agtr2, Agtrap, Agxt2, Apela, Apex1, Arhgap42, Arl6, Asb4, Asl, Atp6ap2, B4galnt2,
Brs3, Cacna1b, Cacnb3, Calca, Cav1, Cd44, Cd47, Cdkn1c, Chga, Clcn2, Clmp, Cnnm4, Col3a1, Comt, Corin, Crhr2, Cth, Ctsa, Cul3, Cyp11b1, Cyp11b2, Cyp2c23, Cyp2j5, Cyp4a10, Cyp4a14,
Ddah1, Dll1, Drd2, Drd3, Drd5, Edn1, Ednrb, Eln, Esr2, Fkbp1b, Folh1, Fstl3, Galc, Gata5, Gcm1, Gdnf, Gper1, Gpr37l1, Guca2b, Gucy1a1, Gucy1b1, Hnrnpa1, Hprt1, Hras, Hsd11b2,
Ido1, Idua, Ier3, Igf1, Inf2, Irs1, Irs2, Kcnj11, Kcnj8, Kcnk6, Kcnma1, Kcnmb1, Kcnn4, Klhl3, Kras, Lepr, Lrig3, Lrrk2, Map3k15, Mir503hg, Mkks, Mpv17, Ncald, Ncf1, Nedd4l,
Nek8, Nfe2l2, Nos2, Nos3, Nppa, Npr1, Nr3c1, Or51e1, P2rx1, P2rx4, P2ry14, Pcsk2, Pdc, Pdgfd, Piezo1, Pnmt, Podxl, Pomc, Pparg, Ppm1l, Prkg1, Ptger1, Ptger2, Ptgis, Ptgs1,
Ptgs2, Ramp1, Ramp2, Rcn2, Rgs2, Scnn1b, Sgk1, Sike1, Sirt3, Slc12a6, Slc2a4, Slc2a8, Slc4a5, Slc4a7, Slc6a18, Smad6, Smtn, Stox1, Strn, Tal1, Tgfb1, Thbs1, Tlr5, Tmem218, Trpc6,
Umod, Uox, Vav2, Vav3, Vdr, Vgf, Wnk1, Wnk4

Exact source: MP:0002842
